Disease: Harlequin Fetus
Species: Homo sapiens
Database: DisGeNET, all sources
UMLS: C0239849
Class: Disease or Syndrome

Score 0.3 or more (4):
ABCA12, TGM1, ALOX12B, ALOXE3

Score 0.1 to 0.3 (3):
CST6, PIGA, PRSS8

Score below 0.1, mostly text-mined (66):
MIR210, EPO, GFAP, KCNJ11, TNF, ABCA4, GRK2, JAG1, ANXA2, B2M, BCL2, BDNF, CALB1, CAPN1, CD38, CD44, CSF2, CTNNB1, CTSD, NQO1, DLG4, EPAS1, ERN1, FCER2, FGF2,
FGFR1, FGFR2, GABPA, HLA-A, HMGB1, HSPA5, IL6, IL10, LAMC2, MGMT, MNAT1, NFE2L2, NPTX1, NRAS, P4HB, ABCB1, RBM3, RELA, SLC6A4, SOX10, SYP, TNFRSF1B, TYRP1, VIM, BECN1,
PROM1, NOG, ADIPOQ, ABCG2, ABCB6, TXNIP, TBC1D9, PADI1, NT5C3A, NEUROG2, PDIA2, NLRP3, CD200R1, MIR17, MIAT, H3C9P
